NCI-H2373
Homo sapiens, Harmonizome dataset Klijn et al., Nat. Biotechnol., 2015 Cell Line Gene Expression Profiles

cell line derived from lung (Klijn et al., Nat. Biotechnol., 2015)

Set type: cell line
Association: gene-cell line associations by differential expression of gene across cell lines
Measurement: gene expression by RNA-seq

High expression (705):
MGARP, MRS2, OXTR, DNAJB4, SERAC1, PGRMC2, NEK7, SH2D4A, LIMA1, BOK, HERC4, POLR3G, MOK, ATP8B1, TBC1D2, LACTB, YEATS2, MIR22, DCTN1, ADAMTSL5, RGMB, VPS53, PEAR1, RGMB-AS1, HSPB6,
ADHFE1, LOC100505549, CCDC80, CITED2, FADS3, GAS6, PALM2AKAP2, AOX1, PARP3, RAD23B, RABGEF1, PGBD3, MATN2, TRAM2, KIRREL3, LOX, CDC42EP2, ERCC6, MAP4, CYBRD1, UACA, ERCC2, ATP10D, PAWR, ARNT2,
MIR22HG, WNT5B, ERBIN, TNFSF12, LIPA, FZD2, PRPS1, AKIP1, LOC100287837, EXT1, ANXA2P2, FHIP2A, SPTAN1, RYR3, CRIM1, WNT3, HEG1, AMOTL2, LIMS2, MAP3K20-AS1, ABI3BP, C8orf58, LOC100129034, GTF2IRD1P1, TLN1,
CPED1, ZBTB47, MYBL1, PCDHB13, UGCG, ZHX3, MAP3K20, TTC3P1, OBSL1, RNH1, SORBS3, ARHGAP10, ASAP1, DCTD, TUFT1, RAB11FIP5, TSPYL4, SBF2-AS1, SLC27A1, KCTD20, TBC1D13, EHD2, SCN8A, CUL4B, PKP4,
NUDT6, MAP3K7CL, TMEM43, ANXA2, MYLK-AS1, GNG12, TRIM32, STK25, CYLD, EFEMP2, PLSCR3, FGF2, CAVIN1, ITGA7, PNMA2, NMT2, MYO1C, TCEAL3, EIF2AK4, DCTN1-AS1, PARD3B, WASHC2A, ACO1, THSD1, AHNAK2,
PEAK1, SSC5D, ARHGAP17, METRNL, SNX33, TSC22D1-AS1, PITPNM3, ASB1, LRRC41, PARVA, DDAH1, OPHN1, PPP2R2D, CTNNAL1, TNS2, EHD1, FKBP15, MBLAC2, KCND1, SPEG, ZER1, EPG5, PLEKHA7, DYSF, ARHGEF28,
PLK2, SLIT2, ZDHHC7, INPP5A, NAV1, CIZ1, CORO1C, IER5, LRRN4CL, PAPSS2, AFAP1, ZNF358, FBXW8, DST, NPHP3-AS1, CERCAM, WDR37, RIPOR1, WWC2, HCG18, PDLIM2, PBX3, INPP5E, RRAS2, NEK6,
BDNF-AS, TMEM256-PLSCR3, ZNF668, PLEKHG4, SLC39A13, UTRN, MIEF2, APBB2, FRMD6, SFXN3, DYNC1I2, PCNX4, SOCS5, ZRANB1, CREB3L1, PPP1R13L, AHNAK, BRD3OS, AGAP2-AS1, MGAT2, CASS4, MYLK, MAPKAP1, PACS1, BDNF,
FSTL1, CHST7, STX4, MAP1LC3A, LRP1, AMIGO1, ARHGEF17, PLEKHM1, ANKRD53, WNT2B, THBS2, SLC25A24, SPIN1, NR2F2, TOR1A, CLIC4, TCEAL1, PSD3, FCHSD1, RFLNB, ZBTB4, DOP1B, UBTD1, POLH, RAD18,
CRAT, RUSC2, ZNF497, FHL2, ALS2, MARCHF8, NPR2, RIC8A, MDGA1, ABL2, LOC730101, AXL, EEA1, RND3, FKTN, DAGLB, PLA2G15, PCDHB10, RRAGC, TSC22D2, TANC2, HABP4, WBP1L, GPR176, HECTD3,
SYNE1, HIC1, CPPED1, KLF12, ABL1, YPEL5, NIBAN2, IFIT5, XPA, TK2, PTPRG, KLC3, GSTM2, CAPN12, TMEM250, MARVELD1, RAPH1, TNFAIP1, WBP4, GRHPR, DPP9-AS1, DAPK3, PTPN14, TGFB1I1, SNTA1,
ARID5B, ADAMTS6, DVL3, THSD4, GSDME, PCDHB9, TLN2, ARHGEF18, ANKRD13A, FPGS, NEDD4L, GADD45A, LARP6, PRECSIT, LLGL1, DYNC1H1, VAMP5, PI4K2A, WNK4, GLRX, LOC100506551, TBC1D9, FZD4, KLHL24, CCDC107,
UBXN6, GLE1, LTBP2, PIP5K1C, SNX25, CCDC85B, CGNL1, OSBPL3, FLNC, BAD, EIF3F, LOC646021, NISCH, PKIG, FLNB-AS1, PAOX, CCDC148, ADARB1, YIPF5, KLF7, TRAPPC1, KNDC1, JUN, DRAM1, PXDC1,
FRMD4A, FYCO1, RAB3GAP1, ANTXR1, SMURF2, CCDC92, KANK2, ATOSB, MAP1A, IDNK, ARHGEF10, EVI5L, DPP9, INF2, NIPSNAP3A, RIN3, SH3PXD2A, ZNF579, DDX60L, UBFD1, MEIS3, CYP20A1, LAMTOR1, APBB1, ANKRD6,
TLCD3A, GIT2, NBR1, TEX56P, ECI2, TRIP10, BAG3, TPM2, PRXL2C, UBE2Q2, PALS1, THBS3, RPS6KA2, ERCC6L2-AS1, RTN4, NANS, NACC2, STRADB, TSPAN10, PEA15, PCDHB14, CEMIP, TRIM8, SLC16A4, VTI1A,
MACF1, CCDC85C, CTTNBP2NL, IL15, RTF2, TGFBRAP1, MSLN, AP1M1, ACTN4, LOC100507156, KLF2, FBXW5, ADGRG4, LMOD1, COL1A1, RGS5, C1orf198, COL4A4, HLA-L, NEK10, PKD1L1, L1CAM, CYTH3, ZNF106, FNBP1,
FGFR1, MIR762, ANKRD37, FJX1, DAPK1, RNF41, COPZ2, ACTR1A, TUBB2A, CYB5R2, DNMBP-AS1, DYNLT4, NDST1, CNN1, BST1, TUBB6, KCTD10, GPRASP3, SEMA3F, CEACAM19, PLEKHO2, ILK, BLTP1, GADD45B, PLIN3,
TEAD1, RTL8C, STK38, MLLT1, LMO7, NFYB, NELFB, HOMER3, MELTF-AS1, CNKSR3, MYL9, HSPA12A, DENND10P1, SARM1, POMT1, TRAM2-AS1, RASAL2, PTCHD3P1, STXBP3, LOC654342, TMEM115, SGTB, VPS35L, ALDH9A1, MTSS2,
FBN1, UAP1, EZR, RECK, ARHGAP23, MELTF, STX6, CARD19, BAP1, EXOC6B, METTL22, C3orf18, ZYX, CHPF, ZNF664-FAM101A, TBC1D19, GPSM1, STAT2, FUBP3, PLCD3, NEXN-AS1, TIMP2, ZNF114, PTTG1IP, RTL8B,
TGFBR3L, ZYG11B, HACD1, TMEM158, GYG1, PGM5P2, MYL5, HSD3B7, TRIP6, GRAMD2B, PRR5L, C1orf21, CDIP1, RALGPS2, BEND7, ALDH1B1, CREB3, HYI, NEXN, NEIL3, CALD1, EMP3, RHOBTB3, DAB2, MAGI2,
WASHC3, AMZ1, APPL2, ZBTB38, HECTD1, PLCB4, TSC1, SGMS2, ITSN1, CFL2, STARD4-AS1, ANO10, ST6GALNAC6, KIAA1614, DNAJB6, B3GNT9, RIN2, CEP89, USP35, TNS3, MOSPD1, CAMK1, GPC1, MAP3K3, MET,
CALCOCO1, AAMDC, DDR2, BTBD2, LOC100506990, PRKCA, AOPEP, WDR20, PNPLA6, ERCC6L2, OPTN, STX2, CCN1, GANC, PML, LOXL2, TRAK2, NUMBL, RMND1, CLIP3, DIAPH3, NLGN2, TP53INP2, DPYSL2, MMP19,
PTPRG-AS1, QSOX1, ZFYVE9, MGLL, FAM86DP, DMTN, DNAJB5, PODNL1, RUFY2, EIF5A2, SUMO3, PLOD2, SETX, CARS2, INVS, EXOC7, LINC00933, MBP, ANAPC2, SCG5, DOCK7, RIN1, RBM15B, VASN, GNAI2,
BBS7, CD55, MVP, RHOBTB1, NFAT5, RAPGEF1, SPRYD7, STARD4, CFAP157, LNPK, SCP2, PWP1, MAMSTR, TMEM220, TUBGCP2, KLC1, RGS11, MYO18A, SIK1, ALCAM, MMP24, ANKRD52, RCN1, ZNF154, DUBR,
HPS6, TAGLN, NFIB, CREB3L2, HTR7P1, SAMD4A, TBC1D12, SAP30L, ADAMTSL4, MBOAT7, H2AC6, CDK9, ZDHHC1, ASXL1, FLNA, MAVS, FLNB, CORO6, SH3GL1, TXNRD1, MIR4315-1, PALM, SMARCAL1, SNX6, MEGF9,
BICD2, XPC, RNF144B, LOC100507487, AP4E1, AP2M1, DUSP3, CAV1, CLIP1, BBS10, PLPPR2, STARD13, ZACN, EID3, STX1B, LIMCH1, MIR4743, MAP6D1, WDR47, SNPH, VTN, KIF1C, ZSWIM4, GBE1, TMOD3,
SRGAP1, TRIM21, RAB3B, STAM, EPHA4, SYDE1, UBA7, RILPL1, LEPROT, MEST, MAP7D3, CYP2U1, RNF11, LOC100289580, TTPAL, AP2A1, C11orf16, LPIN1, PLCB3, FBXL3, SGSH, AKAP11, LZTS2, RNF24, SPATA9,
UBE2F, TCP11L1, RAPGEF2, MFAP4, XPO6, TCF7L1, PALLD, MTMR14, FLII, RAB5A, SLC25A23, PODXL, MBNL1-AS1, UAP1L1, EIF3C, ITGB1, GAPVD1, SCFD1, MAP7D1, PPARD, SHC1, ZXDA, RBM43, AGPAT3, HDGFL2,
TMEM237, HCG11, BRI3, CATSPERE, BZW1

Low expression (859):
SLC66A3, FBXL14, USP28, RUFY3, BCO2, CORT, CNOT6, RPAP3, SPHAR, THOC3, ATP5IF1, ENOPH1, HNRNPAB, NHP2, TMEM209, IQCC, NUP54, LRRC8B, PLAA, FGFR4, MAML1, KLHL8, CUL5, DDX23, COX17,
SINHCAF, MRPL20, NUP37, FAM89A, KANSL2, BORCS5, CANX, MLLT3, MXD3, SENP1, RAB4A, TMEM128, LOC100506286, MTF2, NUP58, ATP5MG, HDAC1, CITED1, ACYP1, H2AZ1, TRIM52-AS1, DDX41, PIH1D2, MRPL57, IRF3,
FRMD3, PLCG2, SLC15A2, HIGD2A, SNRNP40, CCDC77, TSLIG1, UQCR10, TUBD1, TSACC, HMGB1, INTS13, KLHL31, HYOU1, NF2, PDXP, LRRC23, UBA6-DT, CMAS, C12orf60, GRK6, EIF3I, ADIPOR2, MAML3, AP1AR,
C1QTNF3, STT3B, CAMTA1, PITPNC1, SFXN1, PAFAH2, SLC25A17, RCC2, PRUNE1, GEMIN8P4, PDK3, DIPK1A, RPA2, ACO2, RHBDD3, HMBS, S100PBP, NOTUM, MAGOHB, PAICS, ALG10, FDXACB1, CRKL, NDUFA6, ENSA,
OTUD3, ZNF384, NECAP1, LNX2, PPAT, DLAT, SBSPON, HEY1, BNIPL, WBP11P1, WBP11, ATL2, SNRPD3, TFRC, AIMP1, SNORC, SNU13, RNF44, DDTL, MAP4K1, YARS2, RPAP2, TIMM8B, SDHB, CENPS-CORT,
LPCAT3, LOC148413, TPI1, DPAGT1, CDC7, EAF2, SLC37A4, WRAP73, HMGN2, N4BP3, DDT, LOC646999, CDC45, FKBP4, ZFP62, ZMYM6, DSCC1, MRPL51, EI24, GSTCD, CDPF1, CENPS, CHEK2, ETNK1, SNORD21,
TSPAN13, POP5, LINC00339, MRPS35, DANCR, DEPDC5, ATP13A2, KIF4B, TM7SF3, CCDC102B, SASS6, TAMALIN, PHF5A, ARL13A, PHB2, HIC2, GGA1, GRPEL1, MICOS10, GAPDH, SMDT1, ARID2, RPS6KA1, NFRKB, NUP50,
POLR2H, CACNA1G, PAFAH1B2, STK38L, ZCRB1, CBX8, NAE1, ERGIC2, SELENOI, GTF2B, SNAI1, ROCK2, RHNO1, PPP1R8, PARK7, PRR14L, ATP5ME, ATP5MC1, ELOA-AS1, XRCC6, GPX2, XPNPEP3, E2F2, TRNAU1AP, PHC1,
PARPBP, MAD2L1, AUNIP, RRP7A, HES1, PKIB, MRPL1, DDX11-AS1, PLA2G12A, PHACTR4, POLG2, AGL, CHRNA5, KRAS, MEI1, HIRA, SERPINI1, PGD, NUDT9, RASD2, NCAPD2, LOC100507501, PMCH, LAP3, PRIM1,
FOXRED1, NOA1, B4GALNT3, NPM1, LMAN2, CCDC117, DPM3, PI4KAP1, RPL21, STT3A, PAQR3, UBL7-DT, WDR3, GGCT, TBCCD1, FDX1, NDUFA9, MTFP1, C14orf93, MT-TP, UBE2T, UBE4A, GLMN, KCNE2, KCMF1,
HAP1, TLE3, CRYGS, MORN1, POLR1D, EIF1B, CD101, DDOST, PTGFRN, FAF2, RCC1, C22orf39, SLBP, CLASP2, MED1, CMTM8, INHBE, SUCLG1, DDI2, ALG9, POLR2B, ITPR2, KIAA2013, ALDH8A1, DNM1L,
PTPN6, SLC9B1, MGAT4A, HOMER1, RRM2, GPATCH3, CENPM, SPAG17, CENPC, CCDC120, PET100, NELFA, SRPRA, NUP50-DT, SPSB2, RAB30-DT, RCOR2, SDHAF3, NIT1, TBC1D31, PRDM2, LAMTOR4, TRAPPC4, RPS19BP1, CISD2,
EIF3L, MAPK9, ARK2N, BUD13, SDF2L1, CHRNA3, LOC100506114, MTOR, RFC3, AXDND1, PCED1B, SMPDL3B, BMF, HSCB, FBXO45, FAM76A, FRRS1, SDAD1, PTS, PUS3, TFR2, ZBTB48, RND1, C22orf15, DCPS,
NPAT, TRMU, TTLL12, TRMT10A, NFYA, ABCD3, CCDC62, SLC25A5, RAD51AP1, RAPGEF5, SLC10A5, CHCHD10, APOC1, TRABD, CCNE1, RNF214, FGFR1OP2, ZBTB49, DDX11, GDPD1, SLF1, TXNDC16, AASDH, TMEM106C, TOMM22,
THAP6, RPS25, ZNF704, MRPL40, TBC1D30, EXOSC8, STEEP1, M6PR, TAF12, SPOCK2, BMP8B, AK7, KLRG1, DNAJC16, SNORD103A, VWA1, RAP1GAP, DNA2, NCKAP1L, TIFA, RESF1, PCGF3, C18orf32, PDE4D, UFD1,
GTF3C2, EWSR1, USPL1, DCK, TMED5, SLC4A9, SSU72, FZD3, LIN9, PIGA, KCNQ1, KIAA0319, SNORD102, RUMY4, ZNF644, HNRNPA2B1, LCP1, SKA3, DESI1, WDR89, PUSL1, MIPEP, BLOC1S4, FASTKD1, RER1,
RANBP1, SRD5A3, MTIF3, PRELID1, RMND5B, HELQ, MACROH2A1, MCAT, PTPN7, THAP9, INTS12, MCEE, PRR4, AOC3, TMEM45B, METAP1, RACK1, EML6, DNAJB7, SRRM1, TXN2, NCAPH2, MLXIPL, PLEKHH1, CENPH,
LRPAP1, NKAPP1, SRSF4, PER2, TMEM143, MECR, ALG12, RHOV, NOL9, ZBED8, GCLM, NFKBIB, YARS1, LZIC, TMEM52, ZNF436, NOC2L, FLJ13224, AK2, NOP16, LOC256880, HELB, SFR1, WNT4, CEP85,
LYPLA2, SPATA13, CDC14A, TAF8, CCDC134, SAMD11, GLA, G3BP2, RBMXL1, AMN1, NOP14, EMG1, EXOSC10, WNK1, CDK8, TXLNG, C1orf174, PRH1-PRR4, CHCHD2, ADCY10P1, TMEM201, ICMT, ZNF589, MIEF1, TNRC6B,
CLK4, BTNL9, VIPR1, TMEM150C, PPA2, PAK6, RPSA, ADCY4, CHAC2, ZNF721, ZPR1, GORASP1, PITHD1, DKC1, IMPA2, NADK, GPR19, CHEK1, BNIP1, TNKS2-DT, LIN54, GON7, AANAT, ISG20L2, PDIA5,
SDHD, LSM2, PSMG3, MGME1, THAP7, FUT2, TMEM25, TMED9, HAUS3, GTF2E1, HLA-DMB, SPICE1, XPO4, PLA2G6, ALDOC, DNAJB14, RAD52, DR1, LOC644794, FGFR3, CYP3A7, PPP3R1, GCH1, TRIM52, PTPRU,
POLR2F, LOC100129931, MAGIX, GRIP2, TRMT2A, CLUL1, NOP2, NETO2, TMX1, NUDC, MIF-AS1, DBT, CEP135, CNKSR1, TRMT13, ELOA, FLVCR1-DT, POLR3H, MANBA, MACO1, GTSE1-DT, ALG5, NGFR, MIF, ETFRF1,
RASL11A, RCCD1, ACTR3B, CNOT6L, MARCKSL1, ZMYM2, PDS5B, FBXO42, USP42, SNAPC5, SIRAL1, FANCM, B4GALT7, ZDHHC20, DNAI7, ZNF749, LOC100289098, SNRPA, ALG6, DHFR2, FAM117B, MTAP, ZNF326, RPUSD4, LRRC69,
ACRBP, PDIK1L, MED21, MTHFD2L, HMGXB4, ZW10, ZNRF3, INTS8, POU2F1, RNPC3, RNU7-1, BRIX1, CNOT10, RAD54B, STOX1, COX18, TIPIN, TNFRSF13C, UBN2, SNORD1A, RPL5, SNORD15B, TBC1D8, C11orf71, SLC25A5-AS1,
CSTF3, TCF20, COG2, RFC4, ZNG1E, SNORA2C, ANKRD17, DRG1, RFC5, RAB28, SLC25A33, RASIP1, EIF4E, CFAP70, AFG2B, TMEM218, ECE2, GRSF1, LOC440600, CYCS, ICMT-DT, MIR3656, SULT1A3, UBE3C, TMEM68,
MMD, STX18, PPARGC1B, LOC100289092, WDR53, METTL3, MFN2, SORBS1, PES1, OFD1, NFATC2, SP4, VAMP1, SGSM3, MAN1A2, PPP2R1B, CCNF, C2CD2L, LINC00938, VPS11, RASAL1, DNTTIP2, USP12, PYGO2, DARS2,
SNORD96A, GCLC, ALG8, PANK1, WDFY3, SRRD, ZNF354B, CHN2, TSGA10, DNAL4, CFAP44, SNORD99, RNF168, SFPQ, PTDSS1, HDHD5, ACVR2B, DPH5, SIDT1, UBE4B, PYCR2, FIP1L1, SNORD15A, GTF3C2-AS1, TIRAP,
SLC30A3, LOC400927, DDX6, NAMPT, COPS7A, LYAR, BRCA2, STRA13, SLC29A2, AKR7A3, BRD1, IFT88, FANCI, MRFAP1L1, CBX2, GAREM1, CLSTN1, C11ORF48, PDE7A, ZNF346, UCHL5, RPL22, SLC43A2, BCL2L15, LINC03040,
KANSL1-AS1, KLHL42, LOC100507053, ZNF460, CCNB1IP1, KDM7A, TNFRSF21, COA4, CCDC18, EBAG9, HAUS1, UBE2D3, TMTC2, NRG4, N4BP2L2-IT2, CHADL, PODXL2, AURKAP1, TBC1D14, RIBC1, TOR3A, XBP1, USP48, HPS4, RNF4,
FBXW4P1, ARHGAP19, DPY19L1P1, HTT, ECH1, EIF2B5, CPAP, TACC3, UIMC1, ATP1A1, ATF4, ARHGAP44, TNFRSF19, ATP1A1-AS1, THAP3, EYA3, SSR2, NUCLEOLIN, INAVA, HILPDA, TFAP2C, CCNT1, UQCRH, CDK1, GJA9-MYCBP,
TBC1D7, KLHL12, NCAPH, MIX23, EMC1, BCDIN3D, GIN1, RPS2, PSPC1, TIGD2, REL, DEPDC1B, MYCBP, SAMM50, MUL1, CCDC138, PMS2CL, RPL17-C18orf32, DBF4, DNAJC11, PEX14, ZNF74, NOL12, PPHLN1, LOC642846,
FHAD1, HSD17B10, CCDC121, L3MBTL2, DCP2, GPN2, SPEN, LEKR1, FIRRM, LARP7, NT5C3A, KMT5C, FBXO15, TUBB1, NAGA, THAP5, TMEM234, LTC4S, TYMP, ESRRA, LINC00174, HADH, SPINT1, ATAD5, SLC71A1,
SPEN-AS1, TLCD1, CLCN2, MEX3A, TTC21A, EIF3D, SPARCL1, INTS11, DNAJB11, CDH26, COL2A1, ST13, PANK4, LOC100287497, HINFP, BMP2K, PAPOLG, C6orf136, BST2, EIF4ENIF1, COQ6, ATP5F1A, YTHDF2, SPTB, TAB1,
PPP4R1L, TAF1A, EIF3IP1, AVL9, H2AC20, COA1, E2F8, FAM162A, SCRN2, RPN2, PARD6B, FAM135A, CMYA5, BLM, SMC1A, TOP3B, ZBTB40, IRAG1, SMIM22, UBIAD1, SLC27A3, MCM6, LIPT1, LRP5L, ZBTB44,
MRTO4, MSH2, BEND3, ZCCHC17, EPHA10, USP21, FAAH, OARD1, BHLHE41
